pyrimidine nucleoside catabolic process
Macaca mulatta, Gene Ontology annotations

The chemical reactions and pathways resulting in the breakdown of one of a family of organic molecules consisting of a pyrimidine base covalently bonded to a sugar ribose (a ribonucleoside) or deoxyribose (a deoxyribonucleoside).

Identifier: GO:0046135
Synonyms: pyrimidine nucleoside breakdown; pyrimidine nucleoside catabolism; pyrimidine nucleoside degradation
Parent terms: is a pyrimidine nucleoside metabolic process; is a nucleoside catabolic process; is a pyrimidine-containing compound catabolic process
Child terms with annotated genes: pyrimidine deoxyribonucleoside catabolic process (1); pyrimidine ribonucleoside catabolic process (2)
Aspect: biological process
Evidence codes: IEA electronic annotation

Genes annotated directly (1):
- UPB1 (beta-ureidopropionase 1): involved in, IEA

Further genes annotated to more specific terms (3):
CDA UPP2 UPP1
